GO term: positive regulation of transcription by RNA polymerase I
Species: Saccharomyces cerevisiae S288C
Database: Gene Ontology annotations
Description: Any process that activates or increases the frequency, rate or extent of transcription mediated by RNA polymerase I.
Identifier: GO:0045943
Synonyms: positive regulation of transcription from Pol I promoter; positive regulation of transcription from RNA polymerase I promoter; up regulation of transcription from RNA polymerase I promoter; up-regulation of transcription from RNA polymerase I promoter; upregulation of transcription from RNA polymerase I promoter
Parent terms: is a regulation of transcription by RNA polymerase I; is a positive regulation of DNA-templated transcription
Regulates: positively regulates transcription by RNA polymerase I
Child terms with annotated genes: positive regulation of transcription of nucleolar large rRNA by RNA polymerase I (1); positive regulation of transcription elongation by RNA polymerase I (10)
Aspect: biological process
Evidence codes: IBA biological aspect of ancestor; IDA direct assay; IEA electronic annotation; IGI genetic interaction; IMP mutant phenotype

Genes annotated directly (24):
- THO2 (Tho2p): involved in, IMP PMID:26663077
- UTP8 (Utp8p): involved in, IMP PMID:15489292
- UTP5 (Utp5p): involved in, IMP PMID:15489292
- CTK2 (Ctk2p): involved in, IDA PMID:15520468; IMP PMID:15520468
- SNF6 (Snf6p): involved in, IMP PMID:23437238
- RRN10 (Rrn10p): involved in, IDA PMID:11500378
- DHR2 (RNA helicase): involved in, IBA
- NAN1 (Nan1p): involved in, IMP PMID:15489292; IEA; IBA
- HPR1 (Hpr1p): involved in, IMP PMID:26663077
- UTP10 (snoRNA-binding rRNA-processing protein UTP10): involved in, IMP PMID:15489292; IBA
- TAP42 (Tap42p): involved in, IGI with SCH9 PMID:19684113; IMP PMID:19684113
- HHT2 (histone H3): involved in, IDA PMID:11500378
- UTP9 (Utp9p): involved in, IMP PMID:15489292
- UAF30 (Uaf30p): involved in, IDA PMID:11500378
- HHF1 (histone H4): involved in, IDA PMID:11500378
- HHT1 (histone H3): involved in, IDA PMID:11500378
- RRN5 (Rrn5p): involved in, IDA PMID:11500378
- CTK3 (Ctk3p): involved in, IDA PMID:15520468; IMP PMID:15520468; IBA
- RRN9 (Rrn9p): involved in, IDA PMID:11500378
- UTP15 (snoRNA-binding rRNA-processing protein UTP15): involved in, IMP PMID:15489292; IBA
- CTK1 (cyclin-dependent serine/threonine protein kinase CTK1): involved in, IDA PMID:15520468; IMP PMID:15520468
- SCH9 (serine/threonine protein kinase SCH9): involved in, IGI with TAP42 PMID:19684113; IMP PMID:19684113
- UTP4 (small subunit rRNA maturation protein UTP4): involved in, IMP PMID:15489292
- HHF2 (histone H4): involved in, IDA PMID:11500378

Complexes and other annotated entities (2):
- Carboxy-terminal domain protein kinase complex: involved in, IDA PMID:15520468
- RNA polymerase I upstream activating factor complex: involved in, IDA PMID:11500378

Further genes annotated to more specific terms (9):
BUD27 CDC73 CTR9 LEO1 PAF1 PWP1 RTF1 SPT4 SPT5
